Set: FLT3
Organism: Homo sapiens
Source: Harmonizome dataset Pathway Commons Protein-Protein Interactions
Set type: interacting protein
Association: protein-protein associations from low-throughput or high-throughput protein-protein interaction data
Measurement: association by data aggregation
fms-related tyrosine kinase 3. This gene encodes a class III receptor tyrosine kinase that regulates hematopoiesis. This receptor is activated by binding of the fms-related tyrosine kinase 3 ligand to the extracellular domain, which induces homodimer formation in the plasma membrane leading to autophosphorylation of the receptor. The activated receptor kinase subsequently phosphorylates and activates multiple cytoplasmic effector molecules in pathways involved in apoptosis, proliferation, and differentiation of hematopoietic cells in bone marrow. Mutations that result in the constitutive activation of this receptor result in acute myeloid leukemia and acute lymphoblastic leukemia. [provided by RefSeq, Jan 2015] (NCBI Entrez Gene Database, 2322)
Link: http://www.ncbi.nlm.nih.gov/gene/2322

Genes (21):
- CBL (Cbl proto-oncogene)
- CBLB (Cbl proto-oncogene B)
- FIZ1 (FLT3 interacting zinc finger 1)
- FLT3LG (fms related receptor tyrosine kinase 3 ligand)
- GRB2 (growth factor receptor bound protein 2)
- HSP90AA1 (heat shock protein 90 alpha family class A member 1)
- IKBKG (inhibitor of nuclear factor kappa B kinase regulatory subunit gamma)
- INPP5D (inositol polyphosphate-5-phosphatase D)
- NCK1 (NCK adaptor protein 1)
- PDK1 (pyruvate dehydrogenase kinase 1)
- PIK3R1 (phosphoinositide-3-kinase regulatory subunit 1)
- PTPN11 (protein tyrosine phosphatase non-receptor type 11)
- PTPN12 (protein tyrosine phosphatase non-receptor type 12)
- PTPN6 (protein tyrosine phosphatase non-receptor type 6)
- SH3BP2 (SH3 domain binding protein 2)
- SIAH1 (siah E3 ubiquitin protein ligase 1)
- SLA (Src like adaptor)
- SOCS1 (suppressor of cytokine signaling 1)
- SOCS2 (suppressor of cytokine signaling 2)
- UBC (ubiquitin C)
- UBE2L6 (ubiquitin conjugating enzyme E2 L6)
